Organism: Rattus norvegicus
Source: miEAA, GO Annotations indirect mature

microRNAs (1):
rno-miR-503-5p

microRNA set: protein targeting to vacuole involved in autophagy (GO:0071211)
